methylenetetrahydrofolate reductase (NADPH) activity
Homo sapiens, Gene Ontology annotations

Catalysis of the reaction: (6S)-5-methyl-5,6,7,8-tetrahydrofolate + NADP+ = (6R)-5,10-methylene-5,6,7,8-tetrahydrofolate + NADPH + H+.

Identifier: GO:0106313
Parent terms: is a methylenetetrahydrofolate reductase [NAD(P)H] activity
Aspect: molecular function
Evidence codes: IDA direct assay; IEA electronic annotation; IMP mutant phenotype

Genes annotated directly (1):
- MTHFR (methylenetetrahydrofolate reductase): enables, IMP PMID:25736335; IDA PMID:29891918; IEA
